Set: Liver Failure, Acute
Species: Homo sapiens
Database: Harmonizome dataset HuGE Navigator Gene-Phenotype Associations
Set type: phenotype
Association: gene-phenotype associations by automated GWAS curation
Measurement: genetic association by text-mining

Genes (22):
- AR (androgen receptor)
- ATP7B (ATPase copper transporting beta)
- BHMT (betaine--homocysteine S-methyltransferase)
- CD44 (CD44 molecule (IN blood group))
- CYP2E1 (cytochrome P450 family 2 subfamily E member 1)
- CYP3A4 (cytochrome P450 family 3 subfamily A member 4)
- CYP3A5 (cytochrome P450 family 3 subfamily A member 5)
- ESR1 (estrogen receptor 1)
- IFNG (interferon gamma)
- IL10 (interleukin 10)
- KRT18 (keratin 18)
- KRT8 (keratin 8)
- LTA (lymphotoxin alpha)
- MIR146A (microRNA 146a)
- NAT2 (N-acetyltransferase 2)
- SULT1A1 (sulfotransferase family 1A member 1)
- TLR3 (toll like receptor 3)
- TNF (tumor necrosis factor)
- UGT1A1 (UDP glucuronosyltransferase family 1 member A1)
- UGT1A6 (UDP glucuronosyltransferase family 1 member A6)
- UGT1A9 (UDP glucuronosyltransferase family 1 member A9)
- UGT2B15 (UDP glucuronosyltransferase family 2 member B15)
